GTPase activator activity
Homo sapiens, Harmonizome dataset GO Molecular Function Annotations 2025

Increases the activity of a GTPase, an enzyme that catalyzes the hydrolysis of GTP. (Gene Ontology, GO_0005096)

Link: http://amigo.geneontology.org/amigo/term/GO:0005096
Set type: molecular function
Association: gene-molecular function associations from curated gene annotations
Measurement: association by literature curation

Genes (215):
ABR, ACAP2, ADAP1, ADAP2, ADGRB3, AGAP1, AGAP2, AGAP3, AGAP4, AGAP5, AGAP6, AGAP9, ALDH1A1, ALS2, ARAP1, ARAP2, ARAP3, ARFGAP1, ARFGAP2, ARFGAP3, ARFGEF1, ARHGAP1, ARHGAP10, ARHGAP11A, ARHGAP11B,
ARHGAP12, ARHGAP15, ARHGAP17, ARHGAP18, ARHGAP19, ARHGAP20, ARHGAP21, ARHGAP22, ARHGAP23, ARHGAP24, ARHGAP25, ARHGAP26, ARHGAP27, ARHGAP28, ARHGAP29, ARHGAP30, ARHGAP31, ARHGAP32, ARHGAP33, ARHGAP35, ARHGAP39, ARHGAP4, ARHGAP40, ARHGAP42, ARHGAP44,
ARHGAP45, ARHGAP5, ARHGAP6, ARHGAP8, ARHGAP9, ARHGEF10L, ARHGEF6, ARRB1, ASAP1, ASAP2, ASAP3, BCR, BNIP2, C9orf72, CDC42EP2, CHN1, DEPTOR, DLC1, DNM1L, DOCK1, DOCK7, DUT-AS1, ECT2, ELMOD1, ELMOD2,
ELMOD3, ERRFI1, EVI5, EVI5L, FAM13A, FAM13B, FLCN, GIT1, GIT2, GMIP, GNAQ, GNB5, GRTP1, HACD3, HTR2B, IQGAP1, IQGAP2, IQGAP3, JUN, LARS1, LLGL1, LLGL2, LRRK2, MPZ, MTSS2,
MYO9A, MYO9B, NCKAP1L, NF1, NPRL2, NRP1, NUDT19, OCRL, OPHN1, PDGFRB, PGAM5, PLCB1, PLXNB1, PREX1, PREX2, RAB3GAP1, RABGAP1, RABGAP1L, RACGAP1, RALGAPA1, RALGAPA2, RALGAPB, RANBP1, RANBP2, RANGAP1,
RAP1GAP, RAP1GAP2, RAPGEF2, RASA4, RASGRP3, REPS1, RGPD1, RGPD2, RGPD3, RGPD4, RGPD5, RGPD8, RGS1, RGS10, RGS11, RGS12, RGS14, RGS16, RGS2, RGS20, RGS3, RGS5, RGS6, RGS7, RGS8,
RGS9BP, SEC23A, SEC23B, SGSM1, SGSM2, SGSM3, SH3BP1, SIPA1, SIPA1L1, SIPA1L2, SIPA1L3, SMAP1, SMAP2, SMCR8, SOS1, SRGAP1, SRGAP2, STARD13, STARD8, STXBP5, STXBP5L, SYDE1, SYDE2, SYNGAP1, TAGAP,
TBC1D1, TBC1D10A, TBC1D10B, TBC1D10C, TBC1D12, TBC1D13, TBC1D14, TBC1D15, TBC1D16, TBC1D17, TBC1D2, TBC1D20, TBC1D21, TBC1D22A, TBC1D22B, TBC1D25, TBC1D26, TBC1D2B, TBC1D3, TBC1D30, TBC1D3B, TBC1D3E, TBC1D3G, TBC1D3I, TBC1D3K,
TBC1D3L, TBC1D4, TBC1D5, TBC1D7, TBC1D8, TBC1D8B, TBC1D9, TBC1D9B, TBCD, TBCK, THY1, TSC2, USP6NL, VAV3, WDR41
